Organism: Homo sapiens
Source: Orphanet rare diseases and associated genes

Associated genes (1):
- PRR12 (proline rich 12): disease-causing germline mutation(s) (loss of function), PMID:33824499

Disease: Multiple congenital anomalies-neurodevelopmental delay-ocular abnormalities syndrome
A rare multiple congenital anomalies/dysmorphic syndrome characterized by neurodevelopmental delay, intellectual disability, variable structural eye defects including anophthalmia, microphthalmia, coloboma, optic nerve and iris abnormalities. Hypotonia and heart defects are present in the majority of the patients. Additional variable clinical features may include growth failure, skeletal abnormalities, kidney anomalies, sleeping problems and behavioral disturbances such as autism and anxiety.
Identifier: ORPHA:659904
Parent terms: is a Structural developmental eye defect; is a Multiple congenital anomalies/dysmorphic syndrome-intellectual disability; is a Genetic multiple congenital anomalies/dysmorphic syndrome-intellectual disability; is a Structural developmental eye defect of genetic origin
